Set: Norovirus GII/Hu/JP/2011/GII/Yuzawa/Gira2HS full_polyprotein 1..1693
Species: Homo sapiens
Database: Enrichr library Virus-Host PPI P-HIPSTer 2020
Set type: human proteins that interact, or are predicted to interact, with a virus or viral protein
Resource: http://phipster.org/

Genes (49):
- ABL1 (ABL proto-oncogene 1, non-receptor tyrosine kinase)
- APP (amyloid beta precursor protein)
- ARRB2 (arrestin beta 2)
- ATM (ATM serine/threonine kinase)
- B2M (beta-2-microglobulin)
- BAG3 (BAG cochaperone 3)
- BRCA1 (BRCA1 DNA repair associated)
- CALR (calreticulin)
- CBX5 (chromobox 5)
- CD8A (CD8 subunit alpha)
- CDK2 (cyclin dependent kinase 2)
- CSNK2A1 (casein kinase 2 alpha 1)
- CTNNB1 (catenin beta 1)
- CUL1 (cullin 1)
- CUL3 (cullin 3)
- EP300 (EP300 lysine acetyltransferase)
- ESR1 (estrogen receptor 1)
- F2 (coagulation factor II, thrombin)
- F7 (coagulation factor VII)
- FN1 (fibronectin 1)
- GRB2 (growth factor receptor bound protein 2)
- HSP90AA1 (heat shock protein 90 alpha family class A member 1)
- HSP90AB1 (heat shock protein 90 alpha family class B member 1)
- LILRB1 (leukocyte immunoglobulin like receptor B1)
- MSN (moesin)
- NPM1 (nucleophosmin 1)
- SERPINF2 (serpin family F member 2)
- SFN (stratifin)
- SQSTM1 (sequestosome 1)
- SRC (SRC proto-oncogene, non-receptor tyrosine kinase)
- STAT1 (signal transducer and activator of transcription 1)
- STAT3 (signal transducer and activator of transcription 3)
- SUMO2 (small ubiquitin like modifier 2)
- TAP2 (transporter 2, ATP binding cassette subfamily B member)
- TARS1 (threonyl-tRNA synthetase 1)
- TERF1 (telomeric repeat binding factor 1)
- TERF2 (telomeric repeat binding factor 2)
- TP53 (tumor protein p53)
- TRAF2 (TNF receptor associated factor 2)
- TRIB3 (tribbles pseudokinase 3)
- VCAM1 (vascular cell adhesion molecule 1)
- VCP (valosin containing protein)
- VHL (von Hippel-Lindau tumor suppressor)
- YWHAB (tyrosine 3-monooxygenase/tryptophan 5-monooxygenase activation protein beta)
- YWHAE (tyrosine 3-monooxygenase/tryptophan 5-monooxygenase activation protein epsilon)
- YWHAG (tyrosine 3-monooxygenase/tryptophan 5-monooxygenase activation protein gamma)
- YWHAH (tyrosine 3-monooxygenase/tryptophan 5-monooxygenase activation protein eta)
- YWHAQ (tyrosine 3-monooxygenase/tryptophan 5-monooxygenase activation protein theta)
- YWHAZ (tyrosine 3-monooxygenase/tryptophan 5-monooxygenase activation protein zeta)
